negative regulation of phosphatidylinositol 3-kinase/protein kinase B signal transduction
Bos taurus, Gene Ontology annotations

Any process that stops, prevents, or reduces the frequency, rate or extent of phosphatidylinositol 3-kinase/protein kinase B signal transduction.

Identifier: GO:0051898
Synonyms: negative regulation of phosphatidylinositol 3-kinase signaling/protein kinase B signal transduction; negative regulation of PI3K-PKB/Akt pathway; negative regulation of PI3K/Akt signal transduction; negative regulation of PI3K/PKB signal transduction
Parent terms: is a regulation of phosphatidylinositol 3-kinase/protein kinase B signal transduction; is a negative regulation of intracellular signal transduction
Regulates: negatively regulates phosphatidylinositol 3-kinase/protein kinase B signal transduction
Aspect: biological process
Evidence codes: IBA biological aspect of ancestor; IEA electronic annotation; ISS sequence or structural similarity

Genes annotated directly (6):
- BANK1 (B cell scaffold protein with ankyrin repeats 1): involved in, IBA
- NHERF1 (NHERF family PDZ scaffold protein 1): involved in, ISS; IEA
- PHLDA3 (pleckstrin homology like domain family A member 3): involved in, IBA; IEA
- PIK3IP1 (phosphoinositide-3-kinase interacting protein 1): involved in, IBA
- PLEKHA1 (pleckstrin homology domain containing A1): involved in, IBA; IEA
- PPP2CA (protein phosphatase 2 catalytic subunit alpha): involved in, ISS; IEA

Genes annotated directly: involved in, IEA (21):
STAMBP, PIK3CB, MMP3, GPER1, TREM2, SH2B3, SIRT1, PTPRJ, FKBP5, MUL1, SFRP5, EPHA7, NOP53, INPP5K, MAGI2, DAG1, MSTN, USP49, TWIST1, PHLPP1, WDR91

Genes annotated directly: involved in, ISS (5):
- FLCN (folliculin)
- HYAL2 (hyaluronidase 2)
- CIB1 (calcium and integrin binding 1)
- PPP2R1A (protein phosphatase 2 scaffold subunit Aalpha)
- THEM4 (thioesterase superfamily member 4)
